Disease: spermatogenic failure 63
Species: Drosophila melanogaster
Database: Alliance of Genome Resources disease annotations
Description: A spermatogenic failure characterized by male infertility due to severe oligozoospermia with markedly reduced progressive sperm motility that has material basis in homozygous or compound heterozygous mutation in the RPL10L gene on chromosome 14q21.2.
Identifier: DOID:0112356
Synonyms: SPGF63
Parent terms: is a autosomal recessive disease; is a spermatogenic failure
Evidence codes: IEA electronic annotation

Associated genes (1):
- RpL10 (Ribosomal protein L10): implicated via orthology, IEA based on RPL10L (Hsa)
